Organism: Rattus norvegicus
Source: Rat Genome Database disease ontology annotations
Evidence codes: ISO sequence orthology; ISS sequence or structural similarity

Genes annotated directly (1):
- Hes7 (hes family bHLH transcription factor 7): ISO from OMIM; ISO from ClinVar PMID:20087400; ISS from MouseDO

Disease: spondylocostal dysostosis 4
A spondylocostal dysostosis that has material basis in heterozygous or compound homozygous mutation in the HES7 gene on chromosome 17p13.1.
Identifier: DOID:0112364
Synonyms: HES7-RELATED CONDITION; SCDO4; spondylocostal dysostosis 4, autosomal recessive
Parent terms: is a Spondylocostal Dysostosis, Autosomal Recessive
